Organism: Homo sapiens
Source: ChEA3, ARCHS4 co-expression library
Content: the 300 genes whose expression follows the factor's most closely across public RNA-seq samples

Co-expressed genes (300):
MED28P1, TRAV18, SLC35C1, MED28P4, TRAV16, RPS4Y1, RRAGB, TXLNGY, DDX3Y, RPS16P5, TRAV19, TRAV4, EIF2AP4, UTY, ZBED1, ATL3, USP9Y, CDY1, ECD, PRYP4, CDY2A, XKRY, TBL1YP1, LRRC8C, H2BW1,
XKRYP7, BPY2, BPY2B, BPY2C, IL21, KDM5D, EIF1AY, PRKY, PRYP3, TAS2R12P, RPSAP59, USPL1, AHCTF1, ZC3H10, RABEPK, EIF2A, BLACE, RPL34P17, ATXN7, NUDT4, NDUFA5P9, DCTN6, TBL1Y, EFCAB14P1, OASL,
USP32P3, GPCPD1, ATOSA, RPL23AP6, HSFY2, ZSCAN32, PRRC1, RARG, RPS4X, CFTRP3, DAZ4, OR2A20P, FRG1CP, DDX60L, UBA1, OXNAD1, MACF1, PIP5KL1, KCNJ5, SETD2, RPL21P109, KDM5C, HIPK3, OR2G3, GOLGA8M,
GLIPR1, JAK2, RNF149, ZPBP, ARGFX, HSFY1, CATSPER4, CDK16, CATSPER2, SMG1P5, EMC7, TRAF7, SSU72P1, CYC1, PHB1, NME2, PNRC1, TRAP1, REEP3, PTPA, RPL8, TRAV24, HMGN4, NACC1, SCRIB,
CATSPER3, RAB8B, MMP19, VARS1, TNFAIP3, MICG, RPL21P133, RPL7P32, MRPL12, PRPF19, NLGN4Y, CCT3, CALM1P2, UBE2S, ITGA4, SNRK, EIF1P1, CENPC, HDGF, SSRP1, ZNF555, GANAB, PRRC2A, CCDC60, APOL6,
PTGS2, SLC25A10, BICRAL, ATN1, PDE7A, ADRM1, PKNOX1, EIF5A, GRIN2A, TRBV7-8, EIF3B, ARF3, E2F1, TRIM28, ADRB3, RANBP1, HMGB2P1, INTS1, FAM120AOS, RUBCN, PRELID1, RPL12P18, LMNB2, ATP11B, GNB2,
SMC1A, VAMP4, GVINP1, IL1RAPL2, NECAP1, GIPC1, PPP1R14B, BCAS2P1, SAMSN1, MBOAT1, RPL23AP50, RAB1B, MDH2, GOLGA8O, SHBG, SREK1, H4C6, TLE4, DYNC2I2, DDX11L16, ZC3HAV1, RANP3, RPL21P23, AHCY, PRKCSH,
MTCO2P21, RPL18P11, IFNGR1, DDX5, NELFB, CCDC39, TGIF2LY, CDC42EP1, BAG6, RAC1, SMN1, NAA10, VIM2P, BOP1, RXFP2, HNRNPUL1, PARP8, SLC2A4RG, ARHGAP15, USP47, RPL9P31, PPP5D1P, NT5DC2, RUVBL2, TCF7,
FOXM1, CAD, GTF2IP11, ESCO1, DNASE1L3, MT-ND4, CHD1, BLOC1S2, UBQLN4, SLC39A1, ACTN4, BSG, TMSB4Y, RPL21P50, IPO4, EIF4A2P5, CORO1B, SAPCD2, IRAK1, PKMYT1, NFKBIZ, PPIA, BACH1, TET2, POLR2E,
LGALS8, DVL1, LSM4, CYLD, MYBL2, NCAPD2, ALDOA, KMT2E, TIPARP, SRM, TUFM, HBM, PLEKHF2, NR4A2, N4BP2L2, AURKAIP1, SLC27A4, YWHAZP5, P2RX7, LAMA5, AKAP13, RECQL4, INF2, EIF4G1, STIP1,
PYCR1, LRRC59, SLC25A1, SAMD1, TMED9, FBXW12, GCN1, LGALS3BP, THEMIS, CFL1, RPS2, MLF2, DAZAP1, SH3GLB2, ATAD3A, NHSL3, AKT1S1, TRAJ14, ETS1, BTBD2, PAK4, PKN3, PTPN23, CLPTM1L, CIZ1,
XRN1, SLC1A5, EPN1, ZNF598, PTPRF, WTAP, FKBP4, IQGAP3, PTMS, ANLN, RPL18, KLHL9, SLC4A2, SLC52A2, NAA35, CSNK1E, DDX54, CDKN2A, PKM, INPPL1, KDELR2, TPX2, NOC2L, SPR, MBNL1

Transcription factor: ZFY (zinc finger protein Y-linked)
